dynein complex
Arabidopsis thaliana, Gene Ontology annotations

Any of several large complexes that contain two or three dynein heavy chains and several light chains, and have microtubule motor activity.

Identifier: GO:0030286
Parent terms: is a microtubule associated complex; is a catalytic complex
Child terms with annotated genes: cytoplasmic dynein complex (3)
Aspect: cellular component
Evidence codes: IEA electronic annotation

Genes annotated directly: part of, IEA (6):
- AT4G27360 (Dynein light chain type 1 family protein)
- AT4G15930 (Dynein light chain type 1 family protein)
- AT5G20110 (Dynein light chain type 1 family protein)
- AT3G16120 (Dynein light chain type 1 family protein)
- AT1G23220 (Dynein light chain type 1 family protein)
- AT1G52245 (dynein light chain LC6, flagellar outer arm-like protein)
